Gene list: epidermal growth factor receptor signaling pathway (GO:0007173)
Species: Drosophila melanogaster
Database: FlyEnrichr library GO Biological Process GeneRIF Predicted zscore
Set type: genes predicted for the term from their co-expression with genes already linked to it

Genes (35):
- bowl (brother of odd with entrails limited)
- Cad99C (Cadherin 99C)
- Chro (Chromator)
- CtBP (C-terminal Binding Protein)
- disp (dispatched)
- dlp (dally-like)
- ds (dachsous)
- dx (deltex)
- ec (echinus)
- ed (echinoid)
- enok (enoki mushroom)
- Fas3 (Fasciclin 3)
- fj (four-jointed)
- ft (fat)
- heph (hephaestus)
- ihog (interference hedgehog)
- Ino80 (INO80 complex subunit)
- Inx2 (Innexin 2)
- Lam (Lamin)
- N (Notch)
- Nrx-IV (Neurexin IV)
- pod1 (pod1 coronin)
- Polr2A (RNA polymerase II subunit A)
- Psi (P-element somatic inhibitor)
- psq (pipsqueak)
- pzg (putzig)
- Ser (Serrate)
- shg (shotgun)
- sinu (sinuous)
- Src42A (Src oncogene at 42A)
- tkv (thickveins)
- Tollo (tollo)
- wg (wingless)
- Wnt5 (Wnt oncogene analog 5)
- XNP (XNP)
